ZNF691 (zinc finger protein 691)
Homo sapiens, ChEA3 tissue library, colon

Content: genes co-expressed with the factor in samples of this tissue

Co-expressed genes (300):
AUP1, DTNBP1, SLC29A3, PIN1, ABCC11, CAAP1, LAMTOR1, PEX16, PEX14, NDUFA12, ABHD13, RP11-77K12.1, RP11-561C5.4, COMMD7, CHMP6, ABHD8, POLR2I, GALT, CDK2AP2, EMC4, C19orf53, CISD1, PCTP, OTUB1, BOLA3,
CCDC159, CTC-487M23.8, BBS1, CDPF1, BTD, NDUFA7, DR1, ZNF576, AC104532.2, RP11-196G11.1, RNF5, BLOC1S4, DAD1, NDUFB6, WASH3P, RNF146, MARCHF3, MIF4GD, ZNF706, TRIP4, TREX1, DCAKD, HAUS7, NAA38, NOL7,
CYP39A1, FSAF1, PSMD10, PRSS3, ZNF226, RP11-371E8.4, ZNF232, LRRC24, OXNAD1, ZNF606, STX5, MRPL43, REEP4, COPE, F8A3, PEX11B, TMEM69, PPP1R7, CENPM, SOX30, SH3BGRL3, ABHD14B, IQSEC2, EXOSC3, GSS,
RBX1, NELFE, ATAT1, C14orf119, METAP1, SNAPC2, BORCS8-MEF2B, DDX20, NDUFC2-KCTD14, TMEM143, RP11-80H5.5, C1orf210, AC241585.1, ZNF687, AC011513.3, BFAR, RETREG3, MFSD8, EIF2B1, TPST2, RPP25L, FKBP2, UBE2E2, FARS2, GARIN5A,
ZNF767P, NPHP3-ACAD11, RP11-20I23.3, LXN, IFIH1, TECR, PIGF, GOLGA7, TBC1D31, SPA17, RP11-977G19.10, TMSB4XP4, ARL6IP6, ETFRF1, BOLA2, MPV17, MRFAP1L1, CIAPIN1, ATP5MJ, PIP4K2C, KXD1, GTF3C5, DCAF6, BRK1, SNU13,
AIFM2, TMEM134, ATF1, ATP6AP1, RP11-244H3.4, TAPBP, GTF2E1, COMMD3-BMI1, TCN2, SPATA2L, SNRNP40, TOP3A, UBE2L5, ADGRF3, YIPF2, SLC35A4, COPS5, ECD, FOLR2, SIRT7, CDK9, TCHP, DDX49, PIK3R2, OSGIN1,
ASCC1, DMAC1, ZNF771, BIN3, HCFC1R1, ZBTB45, MCEE, CCL15-CCL14, COMMD5, MRPL34, CMTM7, RABGGTA, POMK, ADRM1, DNAJC17, RANBP3, RP4-613B23.5, DNAJC15, FLYWCH2, CYTH1, TMEM187, ZNHIT6, PLPBP, TTLL4, IFI35,
WDR83OS, RBKS, RAB11B, TM9SF1, OST4, SPIN2B, COA4, SNURF, KGD4, UFM1, INTS4, JOSD2, SPRTN, ATP5PF, TTC33, TMED5, PLPP6, TMEM230, MTG1, CAMTA1, ZNF346, C1orf52, SUPT3H, ANKMY1, MAGEH1,
ZNRF2, DHRS4, ATP6V0D1, SRPRB, AK8, MAP1LC3A, ISCA1, CCR10, BABAM1, SQOR, TSLIG1, BLOC1S2, MAT2B, PDSS2, ORC3, POLD4, SYNJ2BP-COX16, TBC1D10A, DPY19L2P3, TIGAR, PARP3, SDAD1, PRR15L, FXYD1, NDUFA3,
ALKBH3, RNF25, STAM2, CH507-9B2.1, RP11-849H4.2, ZNF282, TICAM2, AL358852.1, DFFB, NDUFB4, STX8, CIDECP1, PDCL3, UBE2L3, BRME1, RPF1, OLFML3, P2RY6, C10orf95, SNX8, C12orf43, ATP23, SBDSP1, CXCL14, PMF1-BGLAP,
CDADC1, LMAN2L, RP11-474G23.1, PTPDC1, PIN4, TENT2, TPP1, STK16, RP5-874C20.8, NUDT16L2P, ZFPL1, SLC75A1, LYPLA2, IGFLR1, SUCLG1, MIEN1, SLC35E2A, B3GNT8, PFN1, RIT1, GNG5, PEDS1, RPH3AL, ZFP64, SLC25A53,
TAB1, B3GAT3, TSTD1, RBM42, OGFOD1, POGLUT2, DPAGT1, MSL2, RP11-26J3.4, RBIS, TMEM11, C9orf152, LONRF3, YIPF5, DHX16, MRPL44, MKRN2OS, XRCC1, ATP5IF1, PIK3R4, FXYD5, ATOH1, ANG, MANSC1, PPDPF
